negative regulation of cardiac muscle cell proliferation (GO:0060044)
Homo sapiens, miEAA, GO Annotations mature

microRNAs (5):
hsa-miR-1-3p, hsa-miR-199a-5p, hsa-miR-199b-5p, hsa-miR-200b-3p, hsa-miR-873-5p
